Transcription factor: NR2C2 (nuclear receptor subfamily 2 group C member 2)
Species: Homo sapiens
Database: ChEA3 tissue library, brain
Content: genes co-expressed with the factor in samples of this tissue

Co-expressed genes (300):
CLASP2, SPTAN1, WDFY3, KIF1B, KIF5C, ATP9A, DYNC1H1, DDX17, ARHGAP21, HECTD4, LONRF2, PDE4DIP, SPTBN1, ARHGEF12, LSAMP, ARHGEF9, MYO5A, MPRIP, FRY, ANK2, HERC1, MACF1, NF1, TRIM2, PJA2,
TMOD2, ASTN1, SERINC1, PSD3, AKAP11, ADAM22, SGIP1, VPS13D, INPP4A, DOCK3, EPS15, SORL1, ARFGEF3, SYT11, CHL1, DCLK1, NRXN1, FAM168A, SEPTIN3, SORBS1, TNIK, UBR4, SPTBN2, CAMSAP2, HIVEP2,
CNTN1, ATP2A2, SCRN1, UNC13A, SECISBP2L, EIF4A2, PRKAR1A, MAP2, PTPN11, STXBP5, CACNA2D1, GRIA2, DNM3, NBEA, TRIO, RTN4, NEGR1, SMG1, PPM1A, DLG2, FRRS1L, BTBD1, PREPL, KCNA2, SMARCA2,
DYNC1LI2, CALCOCO1, GTF2IP4, TENM1, ATXN1, OGT, BMPR2, DOCK9, RAB6A, SCN2A, UBR3, MAPK1, LDLRAD4, ADGRB3, MADD, ATP8A1, NR1D2, GLS, NCKAP1, WNK1, NMNAT2, NFAT5, NALCN, FUT9, ZYG11B,
TNR, ARHGAP20, PAFAH1B1, NCAM1, SLC4A10, CACNA1E, UNC80, GPRASP1, BLTP1, AKT3, ANK3, EXOC7, FAM169A, CPEB2, LANCL1, PI4KA, YWHAG, REPS2, ITPR1, KALRN, NSG2, ATP2B4, AFF4, DNAJC6, ATRN,
FMNL2, CLCN4, PCDH1, LRP1, DLGAP1, MBNL2, ST8SIA3, PRKACB, MYCBP2, SCN8A, WDR47, CPE, STXBP5L, KCNMA1, TSPOAP1, RAPGEF2, RGS7BP, SHC3, GRIK2, SCN3A, PIP4K2B, GRM5, ADCY1, ATP8A2, ARHGEF7,
RAPGEF5, DGKI, LMTK2, ADD1, PLCL1, FEM1B, CADM2, KIF1A, KIDINS220, KCNH1, DCTN1, LYST, NTRK3, NR3C2, AJAP1, SYT13, PTPRS, WASH5P, PICALM, MRTFB, RGPD6, GABBR1, BSN, G3BP2, FRMPD4,
SYNE1, GABRA2, RIMS1, LRRC7, CACNB4, SPAG9, PRUNE2, CDKL5, OPCML, CSRNP3, CDC50A, VPS13C, BRAF, ZMYND11, ENC1, USP32, TAOK1, ATP6V1C1, OGA, KCNQ5, ATP6V1A, PNMA2, NECAP1, DMXL2, CPEB4,
RAB3C, SORT1, PTPRT, GAS7, PLPPR4, MTCL2, LRRTM2, CUL9, KIF3C, RUFY3, PDZD2, PPIP5K1, PRKCE, ATG2B, NFASC, PTPN4, NUMA1, SV2B, CEP170, LMBRD2, GABRB2, ABHD2, MAP3K5, APP, DST,
KMT2D, GUCY1A2, RAP2A, RELCH, HPCAL4, GRIA1, SLC7A14, CLVS2, RAB11FIP4, PTPRM, EXOC6B, PTPRD, GRIN2B, DENND11, DOCK4, SGSM2, CLIP4, DOK6, CLTC, CACNA1C, GPR179, EPHA6, MTURN, GRAMD1B, MATR3,
KCNB1, PPP3R1, EPB41L3, ARNT2, SLC4A8, ATP2B2, DOP1A, CELSR3, RP3-403A15.5, PPP2R2B, CTNNA2, NDFIP1, PEX5L, ADGRL3, ZNF25, AKAP6, LENG8, PCNX1, SNAP91, RORA, BRINP1, RALGAPA1, CTNND2, ARHGAP32, GRIA3,
SLC24A2, IL6ST, RABGAP1L, CLSTN1, KBTBD11, FAM131B, ARHGAP26, ST8SIA5, SYT16, MARF1, LRP1B, OBSCN, TANC2, CDS2, NAPB, DIP2B, CALM1, CNTNAP4, ACACA, PCDH10, TBC1D9, SH3PXD2A, PEG3, HLF, SLC9A6
